# HP_HYPOPLASTIC_NASAL_BRIDGE

Organism: Homo sapiens
Source: MSigDB 2026.2.Hs, Human Phenotype Ontology

Hypoplastic nasal bridge

Members (7):
FRYL, GHR, DHCR24, BORCS8, DBR1, TRIP11, KRAS

Exact source: HP:0005281
